Organism: Homo sapiens
Source: Harmonizome dataset DGIdb Drug Targets 2026
Set type: drug
Association: protein-drug associations by data aggregation and curation
Measurement: association by data aggregation

Genes (18):
- DRD5 (dopamine receptor D5)
- HTR7 (5-hydroxytryptamine receptor 7)
- DRD4 (dopamine receptor D4)
- DRD1 (dopamine receptor D1)
- HTR1D (5-hydroxytryptamine receptor 1D)
- ADRA1B (adrenoceptor alpha 1B)
- ADRA1D (adrenoceptor alpha 1D)
- DRD3 (dopamine receptor D3)
- HTR2B (5-hydroxytryptamine receptor 2B)
- ADRA1A (adrenoceptor alpha 1A)
- HTR2C (5-hydroxytryptamine receptor 2C)
- HIF1A (hypoxia inducible factor 1 subunit alpha)
- HTR1A (5-hydroxytryptamine receptor 1A)
- HTR2A (5-hydroxytryptamine receptor 2A)
- CYP2C19 (cytochrome P450 family 2 subfamily C member 19)
- CYP2D6 (cytochrome P450 family 2 subfamily D member 6 (gene/pseudogene))
- NFE2L2 (NFE2 like bZIP transcription factor 2)
- AR (androgen receptor)

Gene list: SPIPERONE
An azaspiro compound that is 1,3,8-triazaspiro[4.5]decane which is substituted at positions 1, 4, and 8 by phenyl, oxo, and 4-(p-fluorophenyl)-4-oxobutyl groups, respectively. (Chemical Entities of Biological Interest Ontology, CHEBI_9233)
Link: https://dgidb.org/results?searchType=drug&searchTerms=SPIPERONE
